# response to fluid shear stress (GO:0034405)

Organism: Rattus norvegicus
Source: miEAA, GO Annotations indirect mature

microRNAs (1):
- rno-miR-1-3p
